NFE2 (nuclear factor, erythroid 2)
Homo sapiens, RegNetwork

Targets (520):
GATA5, TEKT5, TBX21, PHF23, HSD52, KIAA0040, RAB36, SUMF1, ATG3, MRO, ZC2HC1C, GAPDH, AMDHD2, PLEKHH3, ALS2CL, GAS2, MAB21L4, CATSPER2P1, NEURL2, TRMT2A, POMP, RSPH14, CDK4, GCLC, MCOLN1,
KAZN, ADGRA1, PRR7-AS1, CNBP, CROCCP2, UBOX5-AS1, AKT3, CNKSR2, GTF2H1, VPS33A, DMPK, LRRC56, CATSPER2, CREB5, RBM27, CASZ1, FLNC, KCNN3, CIC, ZBTB7B, MIR5004, POFUT4, LOC148696, ARHGEF9, ATP6V0C,
RRAGC, TCF12, SPG11, CCN2, PHF1, TENM3-AS1, PTPRB, MMP9, ATP6V1C1, YDJC, LOC100507472, PRR5, KAT5, LGI3, PSMD1, MAP2K3, NRN1L, TPP1, SCARNA13, APEX1, HEXA, LOC729683, SYNPO, SOWAHB, SIRAL1,
HBE1, HAS1, PRR5L, CD7, ANKRD63, PSMA5, SOD1, G6PC3, LGALS8, MIR3605, ZNF292, LOC100289230, RPL36A, BACC1, SMARCAD1, CSPG4P1Y, MIR4783, PEX14, PKP3, THAP7, BCR, SRPX2, SLC36A1, RPUSD4, NEDD4,
NPTN, ANKRD30BL, LASP1NB, EPDR1, COMMD8, RARA, GGN, LINC00261, MIR4701, PALLD, DOCK6, TMEM151A, VPS26A, DENND4A, FAHD1, PPIL2, ADAMTSL4, CUTA, IL38, NFE2L2, SFN, SETD1B, FBXW4P1, TRMO, LAMC1,
RBP5, PNP, SLC67A1-AS, KLK14, LINC00312, NASP, GNPTG, SDF2L1, PDE4D, SMO, HOXB7, ZNF217, DMKN, RPL36A-HNRNPH2, IL6, ARHGAP27, DVL2, PAK6, WWP1, LOC389247, SLC33A1, LRP1, LAMA3, LGALS7B, SLIT2,
PDE2A, MIR212, XPO1, LOC100506207, RUFY3, MAPK1, BLOC1S1, TMIGD1, FNDC3A, PLD3, AQP4-AS1, LNP1, HNRNPH2, PDZD8, SLIT1-AS1, ZC3H12C, FAM228B, EPB41L1, ITGA7, USP2, CD58, MIR24-2, ILF3-DT, MTNAP1, ALDOA,
COMMD9, SPNS1, PCYT1B, WDR81, ILF3, MFSD1, PPP4R4, SLC8A3, MARCHF8, QRFP, ATP6V0B, RNU6-71P, OCRL, DEPP1, RNASEH2C, PLAA, FTH1, PCP2, CLDN15, IGSF9B, GJA4, C1orf35, TLK1, P2RX6P, SLC16A6,
SGO1, RAD9A, WNK4, ROCK2, FIBCD1, VPS11, HSPA9, NELL2, APOM, KLC1, PRKAG2, WDR73, RND2, UTS2, DLX6-AS1, MROH8, SNORD18A, VCAN, CDK6, AIF1L, CNNM1, RAI14, RETREG2, BEGAIN, AKT1S1,
MAFG, HPS5, TGIF1, TM7SF2, GSS, NRIP3, CEP162, ADGRG1, NAPA, MIR3194, DDX31, CHMP4A, MIR9-2HG, CPEB2, HEG1, MAST1, DCTN2, SERPINF2, NRROS, GNS, UTP11, MIR5696, TRAF3, ABCC5-AS1, PTPA,
SQSTM1, BCAP31, WDFY3, PTGES3, TREML2, ERP29, CIP2A, MIR3124, ATP6V1H, DLX1, DPEP1, ABCA2, RHOG, PIR-FIGF, LAMP1, MIR4653, TTC39C, SLC14A1, MARCHF9, OSM, MXI1, POU2AF3, ANKRD12, MEF2D, FANK1,
MIR23A, THAP7-AS1, FGF1, OSGIN1, TMEM102, ARAP3, DENND4B, MIR1468, TUBA4B, DSTN, ZFAND5, PIM1, MMRN2, ARHGAP24, MTHFR, TMEM116, MIR4256, PLEKHF1, AMBN, OMD, KEL, ENO3, MIR4790, SLC6A8, AR,
TSPAN31, AGXT, EIF4G1, TRAPPC14, MIR27A, DRP2, HSPBAP1, LIPC, WASHC2A, AP5Z1, MAVS, CHRNB2, DCPH1, GHITM, PLEC, WFIKKN2, PRAF2, SMAD3, FGF12, DNAJC8, SNORD18C, MIDEAS, KLK8, SNORD94, PPM1E,
SLC25A14, ABCB6, NUP214, TRAPPC2L, UVRAG, LSR, TRIM73, EPB41, SHMT2, RCN3, ANGPTL4, VTRNA1-2, LPIN1, LCTL, HAGH, NUTM1, PHYHIP, UBE2L3, TOR3A, KLHL12, ASPSCR1, UBXN8, TANGO2, MAFK, SNRPA,
SPHK1, DYNC1H1, CLCN7, PRRT3-AS1, GLA, UBE2Q1, ARMH1, SNAP29, MSH5, IQSEC3, SNORD8, HES3, LMO1, LINC03042, XIRP1, NEBL, PTPRN, LRRC2, ABCA1, PCOLCE, DDR1, ITGA5, TG, DYNLT4, SACK1H,
CSRNP1, OSGEP, TIMP1, GALNS, SLURP1, ATP6V0D1, BAX, ETFB, YAP1, DHRS3, CCDC116, PSMD11, KDM4C, PI4KA, GET4, MSH5-SAPCD1, SNORD18B, WWP2, EML3, KSR1, PIP4P1, CRK, GPR183, B3GALT1, RNASEK,
RAB8B, PSMD12, LRP1B, AGRP, LINC03122, ADHFE1, HIC1, PADI4, IFNG, RASAL3, GPLD1, CTSA, ZNF503-AS2, SH3BP2, LAMTOR1, XAB2, ZBTB32, PRKAR2B, MIR4658, GLIS3, SLC25A45, SPPL3, ESM1, GRHL3, ITPKC,
ZBTB20, MAFF, TERB1, SGTA, LMNA, BEST3, GPR174, SRRM2, TSR3, NBPF1, LOC407835, N4BP1, CREBBP, C19orf47, SCRT2, ITGBL1, TBXA2R, TAF10, POLR1H, NHSL3, MIR132, RTL4, ARHGAP22, DNAJC2, C15orf62,
FBH1, DNAJB2, NLRP10, SPTA1, RDH8, LOC100131496, CSTPP1, LINC02694, HOXA2, ATOH8, RMND1, MET, LLGL2, IL15RA, GBA1, MEPCE, CLEC19A, SLC38A7, APOBR, NAGPA, SEC24D, CLN3, TRPV4, F3, P2RX6,
MIR23AHG, HEXA-AS1, CXorf66, PSAP, EIF4E1B, B9D1, TMEM40, GNAZ, AHDC1, FASLG, UCHL1, TBL1X, FKBP5, MPRIP, RERE, ZNF358, PYY2, MIR4664, PSMA3, GAST, TUBB, PIR, WASHC2C, MIR3117, CHPF2,
UFD1, SNORD16, MIR557, ATP6V1G1, GABARAP, ROCK1P1, FGF11, NOTUM, SLC35A5, ACTMAP, CLCN6, TMEM245, S100A2, UBE2B, BACH1, CXCL10, HEPACAM, TOX2, HMOX1, MAP1LC3B2
